Organism: Mus musculus
Source: miEAA, miRPathDB GO Biological process mature

microRNAs (3):
- mmu-miR-1a-3p
- mmu-miR-206-3p
- mmu-miR-222-3p

microRNA set: protein localization to nucleolus
